# lateral part of alar p3

Organism: Mus musculus (genes given as human orthologs)
Source: Harmonizome dataset Allen Brain Atlas Adult Mouse Brain Tissue Gene Expression Profiles
Set type: tissue
Association: gene-tissue associations by differential expression of gene across tissues
Measurement: gene expression by in situ hybridization

High expression (163):
BMPER, PHETA2, GPX1, FKBP10, SERPINA7, OR6A2, LANCL3, GALNT5, HTRA4, SLC23A1, CSRP1, SLC45A1, TSPAN2, GLRX2, CTRC, KCNS3, TPGS2, PSTPIP2, OMD, ERGIC2, SCIN, LRRC38, CASP16P, CYP11A1, OR1J1,
MEGF11, RAB31, FIGN, GALNT6, PCDHA1, ADCY10, LAMP2, OR7C2, OLIG1, PEAK1, PGM5, FRMD8, UCN3, EPO, ARHGAP23, MEIOB, SLC16A8, SAMD5, KHDC4, SURF6, CLIC4, IAH1, HCRT, WNT3A, STARD9,
CBX4, FHDC1, CRYBB3, FREY1, RAMP3, VEGFC, ACSL3, NR2F1, COCH, SDF2L1, CEND1, GOLGA7, SECISBP2L, ANKMY1, C3orf18, OAS2, SLC44A1, TEX56P, ISL1, LEF1, ASPA, GJC1, WDR5, CEL, PHLPP1,
RRS1, ESRRG, TRIM65, BPGM, COX7A2, H1-6, LRRD1, FGD5, SOCS6, ANKRD22, REPS2, CHLSN, OPALIN, ABHD12B, GZMA, ERO1B, TAB3, TRMT10C, SGK1, UBASH3B, DYNC1H1, TPRG1, RASGRP4, CCDC175, TRIM42,
TDRD3, PMCH, CDC6, LEMD2, MIEF2, C19orf38, GBE1, TAGAP, EFCC1, SEMA4D, PPP1R14A, EVA1B, ICE2, THEMIS, SOX10, LAMA5, DDAH1, EIF4G1, GRM3, PLCH1, AZI2, PPARD, OR52B4, TOP1, GAMT,
SLC22A15, WFDC5, CD82, IKZF2, SEMA6A, IL17RE, CCDC125, SYCE1, CDC42EP2, TAF7L, VANGL1, EXTL3, FRAT2, ZNF385A, ARHGAP24, SYT6, VWC2, SAP30BP, TNNT1, PNLIPRP2, MCAT, TLN2, APC, FRYL, DESI1,
NUP37, GPR15, ZNF644, SNIP1, SQSTM1, SGK2, MYO1D, ATP8B2, TXN2, CCDC60, GLIPR2, TIPRL, CREB5

Low expression (148):
TMEM117 SLC6A14 KDM2B DUOXA2 SLC25A43 INHBE GTF2A2 PDCD1LG2 TNFRSF11B SLC22A12 LYPLAL1 PJVK SLC8B1 GARIN5A B3GALT4 SFRP4 MRGPRX2 ZNF446 ALDH1L2 RHCG SHQ1 CXCR2 TRIB1 STKLD1 C11orf86
PLA1A CASP14 DET1 ASB5 TNNI3 PCDHB5 TESPA1 KLK3 CLEC4A NUDCD2 BPIFA2 CYP7A1 PDIK1L CHD1 FREM2 FSCN3 GCNT2 RNF144A PGGHG BRICD5 ACTL7B NUFIP1 GRM2 FGF19 GRXCR2
ERAS PCBD2 PCDHGA2 CPA1 GEMIN4 TRMT11 ADAM33 LGSN ZNF394 DPP4 A1CF CLN3 GBA1 SLC22A2 VSIG1 KRT36 LYSMD3 KLHL31 ZNF518A HUNK SLC67A1 RNF213 RAD51AP1 SHCBP1L DTD2
RBM4B PAH TNNI3K ADAM18 LEO1 FUNDC1 SCP2 IGBP1 MPL P3H1 NAPRT RTN4IP1 SLC25A24 SLA ZNF583 SRSF11 ARMCX5 MYO1F HSD3B1 GFPT2 COX16 CASP8AP2 PLA2G4A ATG7 LYZL4
THAP1 CIMAP1C NR3C2 DENND3 TSHB WFIKKN1 ZBTB24 METTL18 FAM78B HACD1 NAA15 SPSB2 FASTKD5 CPSF4L OR52D1 ADAT2 CD96 HCRTR2 SLC13A2 SPX C16orf96 CYTIP ZNHIT2 LRRC69 HSPA14
WDR27 DEGS2 TTC24 IGSF21 RABL3 UBE2L6 EXOSC1 SYN3 HDAC10 DPAGT1 SCGB3A1 SLC9A9 PLEK SMARCA4 TRAM2 ACKR4 F10 GSC2 PAX9 MAPK12 RFC4 MYO15A SLC38A12
